# Secondary hyperparathyroidism

Organism: Homo sapiens
Source: Human Phenotype Ontology gene annotations

Secondary hyperparathyroidism refers to the production of higher than normal levels of parathyroid hormone in the presence of hypocalcemia.

Genes with this phenotype in their diseases (5):
- CA2 (carbonic anhydrase 2): Osteopetrosis with renal tubular acidosis (ORPHA:2785, occasional)
- PHEX (phosphate regulating endopeptidase X-linked): X-linked hypophosphatemia (ORPHA:89936, occasional)
- VDR (vitamin D receptor): vitamin D-dependent rickets, type 2A (OMIM:277440)
- CYP27B1 (cytochrome P450 family 27 subfamily B member 1): vitamin D-dependent rickets, type 1A (OMIM:264700); Hypocalcemic vitamin D-dependent rickets (ORPHA:289157, very frequent)
- CYP2R1 (cytochrome P450 family 2 subfamily R member 1): Hypocalcemic vitamin D-dependent rickets (ORPHA:289157, very frequent)

Genes in whose patients this phenotype was looked for and not seen (1):
- ANKH (ANKH inorganic pyrophosphate transport regulator): craniometaphyseal dysplasia, autosomal dominant (OMIM:123000, 0/2)

Identifier: HP:0000867
Parent terms: is a Hyperparathyroidism
